# microtubule motor activity

Organism: Gallus gallus
Source: Gene Ontology annotations
Aspect: molecular function
Evidence codes: IBA biological aspect of ancestor; IEA electronic annotation

A motor activity that generates movement along a microtubule, driven by ATP hydrolysis.

Genes annotated directly: enables, IEA; IBA (19):
- KIF27 (kinesin family member 27)
- KIF2B (kinesin family member 2B)
- KIF23 (kinesin family member 23)
- KIF12 (kinesin family member 12)
- KIF14 (kinesin family member 14)
- KIF4B (kinesin family member 4B)
- KIF2A (kinesin heavy chain member 2A)
- KIF9 (kinesin family member 9)
- KIF6 (kinesin family member 6)
- KIF7 (kinesin family member 7)
- KIF15 (kinesin family member 15)
- KIF24 (kinesin family member 24)
- KIF13B (kinesin family member 13B)
- KIF20AL (kinesin family member 20A-like)
- KIF13A (kinesin family member 13A)
- KIF21B (kinesin family member 21B)
- KIF21A (kinesin family member 21A)
- KIF3C (kinesin family member 3C)
- KIF28P (kinesin family member 28, pseudogene)

Genes annotated directly: enables, IEA (23):
- KIF3B (kinesin family member 3B)
- KIF2C (kinesin family member 2C)
- DNAH5 (dynein axonemal heavy chain 5)
- KIF5C (kinesin family member 5C)
- KIF25 (kinesin family member 25)
- KIFC2 (kinesin family member C2)
- KIF19 (kinesin family member 19)
- KIF1A (kinesin family member 1A)
- KIF16B (kinesin family member 16B)
- KIF3A (kinesin family member 3A)
- CENPE (centromere protein E)
- KIF20A (kinesin family member 20A)
- KIF20B (kinesin family member 20B)
- KIF5B (kinesin family member 5B)
- KIF11 (kinesin family member 11)
- KIF18B (kinesin family member 18B)
- KIF26A (kinesin family member 26A)
- KIFC1 (kinesin family member C1)
- KIF18A (kinesin family member 18A)
- LOC107050879 (kinesin heavy chain)
- STARD9 (StAR related lipid transfer domain containing 9)
- KIF1B (kinesin family member 1B)
- KIF26B (kinesin family member 26B)

Further genes annotated to more specific terms (12):
DNAH7, DNAH1, DNAH12, DYNC1H1, DNAH5L, DNAH17, DYNC2H1, A0A8V0X8G2, DNAH3, DNAH9, DNAH10, DNAH8

Identifier: GO:0003777
Synonyms: ATP-dependent microtubule motor activity
Parent terms: is a cytoskeletal motor activity; is a polypeptide conformation or assembly isomerase activity; is a ATP-dependent activity
Child terms with annotated genes: minus-end-directed microtubule motor activity (13); plus-end-directed microtubule motor activity (11)
